Disease: cerebral atherosclerosis
Species: Mus musculus
Database: Alliance of Genome Resources disease annotations
Description: An atherosclerosis of the cerebral vasculature.
Identifier: DOID:12720
Synonyms: cerebral atheroscleroses
Parent terms: is a atherosclerosis
Evidence codes: IEA electronic annotation

Associated genes (1):
- Kalrn (kalirin, RhoGEF kinase): implicated via orthology, IEA based on KALRN (Hsa)
